LINC01698
Homo sapiens, Enrichr library lncHUB lncRNA Co-Expression

Set type: genes whose expression correlates most with the named gene across public RNA-seq samples
Resource: https://amp.pharm.mssm.edu/lnchub/

Genes (100):
LYLDT1 ACAD8 IL20RB TBPL1 ADRB2 PTGFRN OR51E2 CLCA2 FABP5 DSG3 HEBP2 GPX5 YBX3 HES2 BAIAP2 NECTIN1 TINCR CENPP CCDC172 CDH3 GLRX2 CREB3L4 NKX3-1 KLC3 KLK4
PSMG4 CAMKK2 HOXB13 P2RY1 CHRNA2 GNA15 S100A8 NCAPD3 ANXA8L1 CTNNBIP1 PAK1IP1 GRHL2 DLK2 NDRG1 SYTL1 GJB5 TRIM29 KMT5A SCAND3 RPS6KC1 PKP3 ALDH1A3 MEAK7 LGALS7 STEAP1
ULBP2 SLC2A12 GJB3 KRT17 KRT6A ALOX15B PDLIM5 COL7A1 SOX15 CNOT12 TRPM4 MICALL1 DUSP7 LGALS7B SPDEF SFN GSDMC PPP1R13L FAT2 PERP PLPP1 HACD2 STYK1 PKP1 SLC22A23
PRAC2 ARHGEF37 KLK3 NXN SIM2 YIPF1 MIOS S100A2 ANXA8 IPPK TRPM8 TUT7 GPR87 KRT16 DSC3 AGTRAP KRT5 RAB3D ATP1B3 VGLL3 KRT14 IRF6 S1PR5 PACSIN3 TMEM79
